# response to vitamin A

Organism: Homo sapiens
Source: Gene Ontology annotations
Aspect: biological process
Evidence codes: IEA electronic annotation

Any process that results in a change in state or activity of a cell or an organism (in terms of movement, secretion, enzyme production, gene expression, etc.) as a result of a vitamin A stimulus.

Genes annotated directly: involved in, IEA (13):
- CYP26A1 (cytochrome P450 family 26 subfamily A member 1)
- RARA (retinoic acid receptor alpha)
- ALDH1A2 (aldehyde dehydrogenase 1 family member A2)
- SLC34A1 (solute carrier family 34 member 1)
- CYP1A1 (cytochrome P450 family 1 subfamily A member 1)
- GATA4 (GATA binding protein 4)
- CAT (catalase)
- LRAT (lecithin retinol acyltransferase)
- EPO (erythropoietin)
- DNMT3A (DNA methyltransferase 3 alpha)
- PPARD (peroxisome proliferator activated receptor delta)
- CYP26B1 (cytochrome P450 family 26 subfamily B member 1)
- MAP1B (microtubule associated protein 1B)

Identifier: GO:0033189
Parent terms: is a response to vitamin; is a response to lipid
